Organism: Sus scrofa
Source: Gene Ontology annotations
Aspect: biological process
Evidence codes: IEA electronic annotation

Genes annotated directly: involved in, IEA (5):
FAM20C, FAM20A, MEPE, NT5E, DDR2

Further genes annotated to more specific terms (27):
- ALOX15 (arachidonate 15-lipoxygenase)
- ALPL (alkaline phosphatase, biomineralization associated)
- AMELX (amelogenin X-linked)
- ANKH (ANKH inorganic pyrophosphate transport regulator)
- ASPN (asporin)
- ATF4 (activating transcription factor 4)
- CCDC154 (coiled-coil domain containing 154)
- CER1 (cerberus 1, DAN family BMP antagonist)
- CLEC3B (C-type lectin domain family 3 member B)
- COL1A1 (collagen type I alpha 1 chain)
- ENPP1 (ectonucleotide pyrophosphatase/phosphodiesterase 1)
- IBSP (integrin binding sialoprotein)
- IFITM5 (interferon induced transmembrane protein 5)
- LGR4 (leucine rich repeat containing G protein-coupled receptor 4)
- LOC102158609 (phosphoethanolamine/phosphocholine phosphatase)
- METTL1 (methyltransferase 1, tRNA methylguanosine)
- MMP13 (matrix metallopeptidase 13)
- OC90 (otoconin 90)
- OTOL1 (otolin 1)
- OTOP1 (otopetrin 1)
- PHOSPHO1 (phosphoethanolamine/phosphocholine phosphatase 1)
- PRICKLE1 (prickle planar cell polarity protein 1)
- PTH (parathyroid hormone)
- PTHLH (parathyroid hormone like hormone)
- SBDS (SBDS ribosome maturation factor)
- SPP1 (secreted phosphoprotein 1)
- TSPEAR (thrombospondin type laminin G domain and EAR repeats)

GO term: biomineral tissue development
Formation of hard tissues that consist mainly of inorganic compounds, and also contain a small amounts of organic matrices that are believed to play important roles in their formation.
Identifier: GO:0031214
Parent terms: is a tissue development; part of animal organ development
Child terms with annotated genes: bone mineralization (21); tooth mineralization (6); otolith mineralization (3)
